Organism: Homo sapiens
Source: Harmonizome dataset TargetScan Predicted Nonconserved microRNA Targets
Set type: microRNA
Association: target gene-microRNA associations predicted using nonconserved miRNA seed sequences
Measurement: association by computational motif search

Genes (238):
MDFIC, TRIM55, WDR44, MYCBP2, BBS4, DMXL1, POLI, ASAP2, TOMM5, AZIN1, MMAA, PSMA8, TMEM161B, ZDHHC15, TEX15, CRIPT, SEC23A, LMBRD2, ADGRE3, CSN2, OPA3, EYS, PAX3, FBXO22, CROT,
KCTD12, PLCZ1, IL2, NAIF1, COL11A1, CNN3, CPOX, CT47A4, PCNX4, CT47A10, DEPDC5, CT47B1, CT47A6, CT47A3, CT47A2, CT47A1, CT47A8, ZFP1, CT47A7, ACTR3, CT47A11, CT47A9, SLC46A3, CT47A5, POC1B,
GYG1, SCPEP1, HUS1, SLC2A2, C6orf136, CXADR, ZNF280D, TANK, CCDC179, RNF144B, RNF125, RAB8A, NR3C1, ERI2, CLDN23, ANGPTL1, ALPK3, CD1C, MAST4, MBLAC2, CDNF, TMEM45B, LRRC31, SEC22A, DOCK9,
C3orf38, SCAF11, OTUD4, XRN1, OSTM1, ERG, MUC17, FNIP1, RNF170, ZBTB11, PPCS, SPC25, CYP24A1, ZSCAN26, ADAMTS9, LPCAT2, PPBP, CCDC186, GCLC, STK17B, PRKRA, RBL2, ZNF608, SPATA18, AASS,
DNAH8, SLC35F5, NHLRC2, SLC15A2, ZSCAN31, SULT1E1, RWDD2B, UQCC6, PCDHB13, CYP2U1, C18ORF21, DAZL, SF3A3, STK17A, GUCY1B1, DHX33, ZNF665, PCDH17, GUCY1A1, KCTD3, ISOC1, NPNT, ATP6V1G1, FGD6, MOCS3,
SLC25A5, PGCKA1, EFR3A, PFDN4, ZNF564, CRISPLD2, RPL37, DNAJB14, FBXO33, EDIL3, FNDC1, PCF11, ARHGAP42, GRIA4, PRR15L, MMP8, ARHGEF12, TRAM1, HYCC2, EPB41L4B, SLC26A3, SMCO1, AP1S3, CLEC12B, SIGMAR1,
MBL2, UFM1, REDIC1, ESCO2, NADK2, TMF1, OR51E2, SGMS2, PARP14, TOR1B, CASD1, AP4S1, METAP1, ZNF529, NTS, AP1S2, DHRS12, RAB27A, PPP2R5C, BCKDHB, UBLCP1, FCRL1, ITGAD, SANBR, C22orf46P,
ENOX2, RGS21, CASP2, MIER1, RUMY2, ARPC1A, DCUN1D5, H1-0, RUMY4, TRIM36, ANO4, KCNIP4, MRPL35, LMLN, HGF, GPR137C, KIAA0319, RAG1, ACTG1, UNC119B, ZNF382, RUMY1, UGT3A1, LNX2, CST9,
ABCA8, SOCS4, PLEKHF2, AGBL4, LEPR, RIPOR2, BNIP3L, KDM5A, AK5, HECW1, RAB3GAP1, STS, C1GALT1C1, ZNF280C, RAB9B, PLCB4, SCN7A, TRMT5, ATP13A3, MPZL1, APBB1IP, G2E3, STAM2, TFEC, ASAP1,
FRMD6, TRIM33, OSBPL6, ENOSF1, NUDT12, ACTC1, GCC1, KBTBD7, POF1B, IRF8, SLC6A16, HMCN1, CSRP1

Set: hsa-miR-190b
Link: http://www.targetscan.org/cgi-bin/targetscan/vert_70/targetscan.cgi?mirg=hsa-miR-190b
